Organism: Homo sapiens
Source: Alliance of Genome Resources disease annotations
Evidence codes: IAGP association of genotype and phenotype

Associated genes (1):
- RPS29 (ribosomal protein S29): implicated, IAGP

Disease: Diamond-Blackfan anemia 13
A Diamond-Blackfan anemia that has material basis in heterozygous mutation in the RPS29 gene on chromosome 14q21.3.
Identifier: DOID:0111889
Synonyms: DBA13; RPS29-related condition; RPS29-related Diamond-Blackfan anemia
Parent terms: is a autosomal dominant disease; is a Diamond-Blackfan anemia
